TP73 (tumor protein p73)
Homo sapiens, ChEA3, Enrichr query co-occurrence library

Content: the 300 genes that most often appear with the factor in gene lists submitted for enrichment analysis

Co-occurring genes (298):
HHAT, TP53, AURKB, EGR1, NCOA3, CDKN1A, PXDN, MYC, BHLHE40, ESR1, E2F1, EGFR, PRDM16, BRCA1, FOS, SMAD3, CCND1, NCOR2, MYB, PLPPR3, TFAP2A, JUN, RUNX1, GDF15, PTP4A3,
CHD6, CHEK2, CACNA1A, FGFR1, BCL2, E2F2, PKN1, RXRA, FANCA, LRIG1, NOTCH1, FGFR3, MYBL2, HOOK2, TP63, RUNX3, DPYSL2, WT1, MDM2, PLK1, HOOK1, ATF3, FGFR2, CELSR1, PPARG,
CCND2, MELTF, PDPK1, PRKCZ, BIRC5, EP300, VEGFA, SLC2A1, SRC, RARA, PAX6, REXO2, GATA3, NR5A1, LPAR1, TCF7L1, NGFR, FOXM1, ETS1, FOSL1, EPAS1, ITM2C, STAT3, AKT1, NFIC,
TCF7L2, HDAC4, CASZ1, DDIT4, EPHA2, THBS1, DLEC1, STAT1, ITGB4, VDR, SOX9, EFNA2, DDR2, CEBPA, PIK3R1, NEURL1, CDKN2A, FOXP1, BRSK2, IGF2, SLC7A5, NFIA, KCNH4, MKI67, IGF1R,
CREBBP, TERT, SP1, DNMT3B, CDC25A, NFATC1, RGS16, ANK1, CDK2, NAV2, PRKCE, PTPRF, PPARA, PCNA, CDK1, RUNX2, BTG2, NFIX, ERBB2, BRCA2, MCF2L, SLC6A2, MAPT, RRM2, FASN,
NFIB, TINAGL1, UHRF1, COL5A1, RAD51, KLF4, KCNMA1, CLSPN, NPPC, TRAF3, CDK6, ETV4, EPHB2, AGRN, BDNF, FOXO1, CACNA1C, PTPRN2, LMNA, H2AX, CDT1, EGR3, SERPINE1, ZBTB16, TOP2A,
HSPB1, NRG1, CXCR4, TGFB2, PLCH2, MCM7, GLI3, CCN1, CHEK1, BMP7, KCNQ2, MEGF6, CDC20, RORA, HMGA2, OSER1, HIF1A, AHNAK, NFASC, E2F8, ITGB1, FADS1, PTEN, GLI2, NFKB1,
CCNE2, DHRS3, MECOM, COL18A1, IL6R, TEAD1, CDC6, PITX1, CDC45, VAV3, ADGRB1, BCL6, NR4A1, CTNNB1, LFNG, MET, TK1, IRF5, CREB1, FHL2, PAX7, GFI1, CCN2, ABCB1, ZEB1,
THRB, NR5A2, NTN1, ABR, HIC1, BCL11B, RB1, PLEC, SOX2, MMP2, IGFBP3, KLF6, PKMYT1, ID1, LOXL2, GATD3, KLF5, RARG, CCNE1, TWIST1, MAPK1, PTPRU, THRA, GATA4, LRP8,
PIK3CD, RAD54L, FZR1, CSTB, MCM6, POLR1B, CAV1, EGR2, EXO1, FZD9, KCNQ1, PRKCA, BCL11A, DNMT3A, ERBB4, PBX1, CXCL10, RET, LGALSL, LHFPL3, SDC1, GPRIN1, ID3, CUX1, FOSL2,
SRCAP, OBSCN, NOTCH3, DUSP5, NFKB2, NR3C1, LEF1, HSPG2, PPP2R2C, DUSP6, BIN1, JUNB, VIM, GNAS, HIVEP3, CYP1B1, TIMP2, GADD45A, GATA2, E2F7, SREBF1, ETS2, CD44, ARID3A, COL1A1,
FOXC1, TNFRSF1B, DIP2C, BUB1B, HDAC1, C1D, NPTX1, TFAP2C, IRS1, ASF1B, JUP, F2R, PAX2, EEF1A2, NFATC2, SMAD7, SH3PXD2A, JUND, ESPN, RNASE12, PLAU, CEBPD, CEBPB
